type 1 vasoactive intestinal polypeptide receptor binding
Homo sapiens, Gene Ontology annotations

Binding to a type 1 vasoactive intestinal polypeptide receptor.

Identifier: GO:0031891
Synonyms: type 2 PACAP receptor binding
Parent terms: is a vasoactive intestinal polypeptide receptor binding
Aspect: molecular function
Evidence codes: IDA direct assay

Genes annotated directly (2):
- ADCYAP1 (adenylate cyclase activating polypeptide 1): enables, IDA PMID:36385145; IDA (part of neuropeptide hormone activity; part of adenylate cyclase-activating G protein-coupled receptor signaling pathway; occurs in extracellular region) PMID:36385145
- VIP (vasoactive intestinal peptide): enables, IDA PMID:36385145
